# pycnodysostosis

Organism: Mus musculus
Source: Alliance of Genome Resources disease annotations
Evidence codes: IEA electronic annotation

An osteochondrodysplasia that has material basis in a mutation in the CTSK gene which results in dwarfism, brittle bones, osteopetrosis, shortening of the distal phalanges.

Associated genes (2):
- Igf1 (insulin-like growth factor 1): marker via orthology, IEA based on IGF1 (Hsa)
- Ctsk (cathepsin K): implicated via orthology, IEA based on CTSK (Hsa)

Identifier: DOID:0080038
Synonyms: CTSK-RELATED DISORDERS; PKND; PYCD; pycnodysostoses; pyknodysostoses; pyknodysostosis
Parent terms: is a autosomal recessive disease; is a osteochondrodysplasia; is a lysosomal storage disease
